Organism: Mus musculus
Source: MSigDB 2026.2.Mm, Mammalian Phenotype Ontology

Members (154):
Aatf Actr3 Afg2b Alg14 Alppl2 Ambp Atp5f1d Atp6v0c Aurka Banf1 Birc5 Bmi1 Brf1 Brk1 Capn2 Cct7 Cct8 Cdc20 Cdc25a Cdc37 Cdca8 Cdh1 Cdk1 Cdk11b Cdk8
Cdx2 Cfap206 Chek1 Clptm1 Cox7b Cttn Dcaf13 Dctn6 Ddx10 Ddx18 Ddx20 Dhps Dhx15 Dhx37 Dpagt1 Dppa3 Ebna1bp2 Ect2 Eif2s1 Eif5a Eif5b Emg1 Esco2 Exoc2 Exosc10
Exosc2 Gm20517 Gmnn Gnl3 Gpn1 Gtpbp4 Hinfp Hmcn1 Hormad1 Hsf1 Hspa5 Isy1 Kansl3 Kif11 Klf5 Kmt5a Ltv1 Mcl1 Mmachc Mybbp1a Nars1 Ndc80 Nepro Nifk Nle1
Nlrp2 Npat Nsl1 Nup155 Nup205 Orc6 Padi6 Parg Pcgf6 Pcyt1a Pdcd2 Pla2g3 Plod3 Pold2 Polr1a Polr1d Polr2b Polr2j Pomt2 Pop5 Ppp1cc Pprc1 Prpf4b Racgap1 Ranbp2
Rbbp4 Rbbp8 Rbm19 Rbx1 Rgs14 Rnpc3 Rpl38 Ruvbl1 Sall4 Sars1 Scarb1 Scfd1 Sec61g Skil Smarcb1 Snapc2 Snrnp70 Sptb Srcap Srfbp1 Srrt Srsf3 Syf2 Taf1a Taf1c
Taf1d Tead4 Tgs1 Thoc1 Thoc3 Ticrr Tle6 Tmx2 Tomm20 Tsen54 Tshz2 Tubgcp4 Txn1 Tyr U2af2 Uba3 Usp17lc Usp36 Utp4 Vav1 Vezt Xab2 Ykt6 Zc3h4 Zfp407
Zfp622 Zfp830 Znhit2 Znhit3

Set: MP_ABNORMAL_PREIMPLANTATION_EMBRYO_DEVELOPMENT
an anomaly in the developmental progress of an embryo from 2 cell to blastocyst affecting the viability or number of embryos
Exact source: MP:0009781
